# AHCY

Organism: Homo sapiens
Source: miEAA, miRTarBase mature

microRNAs (47):
hsa-miR-6875-3p, hsa-miR-6818-3p, hsa-miR-4684-5p, hsa-miR-1283, hsa-miR-548s, hsa-miR-4254, hsa-miR-7152-5p, hsa-miR-5699-3p, hsa-miR-339-5p, hsa-miR-4699-3p, hsa-miR-6783-3p, hsa-miR-3914, hsa-miR-487a-5p, hsa-miR-6715b-5p, hsa-miR-10b-5p, hsa-miR-5591-3p, hsa-miR-488-3p, hsa-miR-487b-5p, hsa-miR-10a-5p, hsa-miR-1343-3p, hsa-miR-593-5p, hsa-miR-4673, hsa-miR-3611, hsa-miR-5681a, hsa-miR-3124-3p,
hsa-miR-4645-5p, hsa-miR-4421, hsa-miR-4753-3p, hsa-miR-3190-5p, hsa-miR-3926, hsa-miR-6072, hsa-miR-593-3p, hsa-miR-6732-3p, hsa-miR-6895-3p, hsa-miR-3074-5p, hsa-miR-29b-1-5p, hsa-miR-1224-3p, hsa-miR-4650-5p, hsa-miR-130b-5p, hsa-miR-6730-5p, hsa-miR-3690, hsa-miR-4269, hsa-miR-6849-3p, hsa-miR-340-5p, hsa-miR-140-3p, hsa-miR-141-5p, hsa-miR-6891-3p
